Thiamine Metabolism Dysfunction Syndrome 4 (Bilateral Striatal Degeneration and Progressive Polyneuropathy Type)
Rattus norvegicus, Rat Genome Database disease ontology annotations

Identifier: DOID:9004450
Synonyms: BILATERAL STRIATAL DEGENERATION AND PROGRESSIVE POLYNEUROPATHY; PROGRESSIVE DEMYELINATING NEUROPATHY WITH BILATERAL STRIATAL NECROSIS; STRIATAL NECROSIS, BILATERAL, AND PROGRESSIVE POLYNEUROPATHY; THMD4
Parent terms: is a polyneuropathy; is a inherited metabolic disorder; is a Nerve Degeneration
Evidence codes: ISO sequence orthology

Genes annotated directly (1):
- Slc25a19 (solute carrier family 25 member 19): ISO from OMIM; ISO from ClinVar PMID:25741868
